# LINC01986

Organism: Homo sapiens
Source: Enrichr library lncHUB lncRNA Co-Expression
Set type: genes whose expression correlates most with the named gene across public RNA-seq samples
Resource: https://amp.pharm.mssm.edu/lnchub/

Genes (100):
- FAM240B (family with sequence similarity 240 member B)
- MYL11 (myosin light chain 11)
- MYH3 (myosin heavy chain 3)
- RAPSN (receptor associated protein of the synapse)
- SMYD1 (SET and MYND domain containing 1)
- CHRNG (cholinergic receptor nicotinic gamma subunit)
- TRIM55 (tripartite motif containing 55)
- PRR32 (proline rich 32)
- SRL (sarcalumenin)
- STAC3 (SH3 and cysteine rich domain 3)
- SGCG (sarcoglycan gamma)
- CKM (creatine kinase, M-type)
- FOXO6 (forkhead box O6)
- FNDC5 (fibronectin type III domain containing 5)
- SKP2 (S-phase kinase associated protein 2)
- MRLN (myoregulin)
- DUSP13B (dual specificity phosphatase 13B)
- FITM1 (fat storage inducing transmembrane protein 1)
- MYH8 (myosin heavy chain 8)
- MYBPC2 (myosin binding protein C2)
- CHRNA1 (cholinergic receptor nicotinic alpha 1 subunit)
- CACNB1 (calcium voltage-gated channel auxiliary subunit beta 1)
- CDH15 (cadherin 15)
- FRMPD1 (FERM and PDZ domain containing 1)
- CAND2 (cullin associated and neddylation dissociated 2 (putative))
- MYMK (myomaker, myoblast fusion factor)
- CACNG1 (calcium voltage-gated channel auxiliary subunit gamma 1)
- SYNPO2L (synaptopodin 2 like)
- CHRND (cholinergic receptor nicotinic delta subunit)
- ZNF556 (zinc finger protein 556)
- ANKRD1 (ankyrin repeat domain 1)
- PITX3 (paired like homeodomain 3)
- PLPP7 (phospholipid phosphatase 7 (inactive))
- TNNT3 (troponin T3, fast skeletal type)
- TMEM182 (transmembrane protein 182)
- SLN (sarcolipin)
- MYOZ2 (myozenin 2)
- ACTC1 (actin alpha cardiac muscle 1)
- MYL4 (myosin light chain 4)
- HIF3A (hypoxia inducible factor 3 subunit alpha)
- C1orf105 (chromosome 1 open reading frame 105)
- HRC (histidine rich calcium binding protein)
- TRIM72 (tripartite motif containing 72)
- PRKAG3 (protein kinase AMP-activated non-catalytic subunit gamma 3)
- RTN2 (reticulon 2)
- TNNC2 (troponin C2, fast skeletal type)
- MYMX (myomixer, myoblast fusion factor)
- RYR1 (ryanodine receptor 1)
- ATP1B4 (ATPase Na+/K+ transporting family member beta 4)
- ALX4 (ALX homeobox 4)
- TNNI1 (troponin I1, slow skeletal type)
- CASQ2 (calsequestrin 2)
- MAMSTR (MEF2 activating motif and SAP domain containing transcriptional regulator)
- LRRC39 (leucine rich repeat containing 39)
- APOBEC2 (apolipoprotein B mRNA editing enzyme catalytic subunit 2)
- MSC (musculin)
- MYF6 (myogenic factor 6)
- BIN1 (bridging integrator 1)
- MYOD1 (myogenic differentiation 1)
- MYOG (myogenin)
- CEACAM16 (CEA cell adhesion molecule 16, tectorial membrane component)
- C19orf47 (chromosome 19 open reading frame 47)
- MMP21 (matrix metallopeptidase 21)
- IL17B (interleukin 17B)
- UNC45B (unc-45 myosin chaperone B)
- TNNT1 (troponin T1, slow skeletal type)
- RBM24 (RNA binding motif protein 24)
- POPDC3 (popeye domain cAMP effector 3)
- GINS4 (GINS complex subunit 4)
- KLHL40 (kelch like family member 40)
- MAGEL2 (MAGE family member L2)
- EMILIN3 (elastin microfibril interfacer 3)
- ST8SIA2 (ST8 alpha-N-acetyl-neuraminide alpha-2,8-sialyltransferase 2)
- CCDC195 (coiled-coil domain containing 195)
- SGCA (sarcoglycan alpha)
- TMEM88 (transmembrane protein 88)
- TNNC1 (troponin C1, slow skeletal and cardiac type)
- SPATS2L (spermatogenesis associated serine rich 2 like)
- MYBPH (myosin binding protein H)
- CHRNB1 (cholinergic receptor nicotinic beta 1 subunit)
- TNNT2 (troponin T2, cardiac type)
- CAV3 (caveolin 3)
- MYL1 (myosin light chain 1)
- MSS51 (MSS51 mitochondrial translational activator)
- ACVR2A (activin A receptor type 2A)
- C4orf54 (chromosome 4 open reading frame 54)
- MYLK4 (myosin light chain kinase family member 4)
- OR2K2 (olfactory receptor family 2 subfamily K member 2)
- COL6A6 (collagen type VI alpha 6 chain)
- MYF5 (myogenic factor 5)
- PAX7 (paired box 7)
- GPR156 (G protein-coupled receptor 156)
- ASB5 (ankyrin repeat and SOCS box containing 5)
- MUSK (muscle associated receptor tyrosine kinase)
- CAP2 (cyclase associated actin cytoskeleton regulatory protein 2)
- ACTN2 (actinin alpha 2)
- SYPL2 (synaptophysin like 2)
- BLCAP (BLCAP apoptosis inducing factor)
- DBX1 (developing brain homeobox 1)
- MYL6B (myosin light chain 6B)
